Organism: Homo sapiens
Source: Harmonizome dataset GDSC Cell Line Gene Expression Profiles
Set type: cell line
Association: gene-cell line associations by differential expression of gene across cell lines
Measurement: gene expression by microarray

High expression (156):
TM4SF20 SRC PDE8A CNTN1 GABRB3 ABCC2 RNF103 INSL4 PGD MTUS1 PDLIM5 RNASE4 EML4 C5 CYP24A1 AGTR1 GALNT4 APOH SLC12A2 ANXA13 MORC4 AADAC PLA2G4A LPGAT1 SLC27A2
LGR4 ALDH1A1 ST8SIA4 MYO1E RND1 PROP1 B4GALT4 PON3 COL4A6 NTRK3 PDK4 TMOD3 AKR1B10 FGL1 LACTB2 ITIH2 RHOBTB1 BAAT GABRA5 CTNNA3 OR2H1 PBLD SLC22A3 CA12 TBC1D8
CYB5B MEGF9 GSR FCGBP SLC23A2 KYNU HIGD1B CCDC68 UGDH PDE3A ALDH3A1 NXPE3 PDX1 YIPF4 CCIN SLC17A3 NOX1 HAO1 PDE7B DCTN6 NTS FGA FGG TDP2 DRD2
PTGS2 ADH6 KRT76 MUC5AC RAB27B CYP4F11 TNFRSF10D ARHGAP12 CIDEC OSGIN2 EHBP1 PON2 HCRT ANXA4 SLC16A4 PDE4D LOC400655 F2 NR4A2 FGB ULK2 DNAJC12 NR4A1 C4BPA LGSN
TM4SF4 ANXA2P3 PIGF HABP2 ALDH3A2 NXPE4 TGFBR2 GCNT3 MTAP CP BMPR1B GIP ARSL SERPINA6 CACNA1F HPGD OTC SERTAD3 CPS1 TTC19 GLA ZFAND6 DRP2 PF4 HTR1D
BAIAP2L2 RAP1GAP CFHR2 MAFK GPX2 MMD RNF19A MAP2K4 PIP VTN IL15 LXN CXCL5 NOCT PDE8B TOM1L1 BMP6 TRPA1 VPS54 SLC19A3 SPR RFK PPP4R3B NR1H4 KIAA0319
PUDP HHEX ALDH3B1 AKR1C4 ETFB SIK1

Low expression (191):
HK2, MFN2, OTUD3, LOC257152, PIP4K2A, TAL1, SLC12A9, GPM6B, DACH1, INTS11, SLC25A31, DIRAS3, MTMR7, GNB1L, SKIC2, THY1, BCL11A, TBX10, PAFAH1B2, MORC2, SRCAP, TTLL12, OXCT1, PSMD2, TCHH,
ABCA12, MRPL4, CHD4, USP4, GBP1, CSNK1E, NTRK2, CCL16, MDC1, RPL36, ITGB8, ZNF83, VPS11, PTN, FZR1, DNMT1, MCAM, FANCE, SLC25A36, CEP250, CHERP, RIN1, BCL9, CPEB3, TSPAN9,
PRRC2A, TIMM44, TRAF3IP3, DCLRE1B, TGFBRAP1, PLXNA3, LIMK2, TBP, LAMA2, CPN2, B3GALT2, VAMP5, SF3A2, POLH, MRPL2, ZGPAT, SIKE1, CRTAM, AGO4, FBXO42, CSNK2B, PDLIM7, PTX3, LPL, CD83,
ZNF426, SLC28A3, SLC28A1, TRMT2A, VPS52, DFFB, EPS15P1, RAG2, ALDH3B2, LETM1, GNL1, RBPJ, BMP7, OLIG2, CC2D1A, FKBP8, GADD45GIP1, UBE2O, MMACHC, TNPO2, IBSP, RLBP1, SFI1, CDX1, KCNN2,
ZNF468, CYSLTR2, TAB1, SPAG8, RASSF8, F3, ZNF551, MAU2, SMARCA4, MEA1, BANP, TNRC6B, PRDX2, DNAAF1, RING1, EMX2, POLM, ZHX3, PIP5K1B, KLK3, OPRM1, CA10, NCAPH2, DPYS, TRAFD1,
SMARCB1, PCLO, BCKDK, MX1, MED16, TTLL4, ZKSCAN7, RPS18, GMEB1, HLA-DPB1, CDKL5, AQP4, GUK1, MOB3B, INSR, MED24, TMEM39B, ADGRL3, PRKCSH, VNN2, MAP3K6, RNF126, ARHGEF17, CLCA2, ZNF43,
ADAM20, EIF4G1, GNAI2, RNF114, NUDT3, TLN2, CNTFR, CD4, GAPVD1, GAL3ST4, MARCHF3, ELOA, ZBTB3, CRYGC, HMGN1, GPR85, GTF2H4, ELMO3, SLC27A3, RAD54L, ECSIT, HAUS2, MARK4, NAT10, C8A,
CPSF4, TRIB2, ZNF506, FOLR3, MUS81, GPN2, MYB, STXBP5L, SMR3A, SRRM1, OTUB2, MPC1, RNF123, WDTC1, ANAPC2, RANBP9

Gene set: A549
Human lung carcinoma established from an explanted lung tumor which was removed from a 58-year-old Caucasian man in 1972; cells were described to induce tumors in athymic mice and to synthesize lecithin. (BRENDA Tissue and Enzyme Source Ontology, BTO_0000018)
